Organism: Homo sapiens
Source: DrugCentral

Targets (5):
- AKR1B1 (aldo-keto reductase family 1 member B): pIC50 5.62; enzyme
- CXCL8 (C-X-C motif chemokine ligand 8): pIC50 7.05; cytokine
- GLO1 (glyoxalase I): pKi 4.06; enzyme
- PTGS1 (prostaglandin-endoperoxide synthase 1): inhibitor; mechanism of action; pIC50 6.27; enzyme
- PTGS2 (prostaglandin-endoperoxide synthase 2): inhibitor; mechanism of action; pIC50 6.84; enzyme

Compound: tolmetin
